Gene list: MTO1
Species: Homo sapiens
Database: Harmonizome dataset Pathway Commons Protein-Protein Interactions
Description: mitochondrial tRNA translation optimization 1. This gene encodes a mitochondrial protein thought to be involved in mitochondrial tRNA modification. The encoded protein may also play a role in the expression of the non-syndromic and aminoglycoside-induced deafness phenotypes associated with a specific mutation in the mitochondrial 12S rRNA gene. Multiple transcript variants encoding different isoforms have been found for this gene. [provided by RefSeq, Jul 2008] (NCBI Entrez Gene Database, 25821)
Link: http://www.ncbi.nlm.nih.gov/gene/25821
Set type: interacting protein
Association: protein-protein associations from low-throughput or high-throughput protein-protein interaction data
Measurement: association by data aggregation

Genes (3):
- UBC (ubiquitin C)
- KDM1A (lysine demethylase 1A)
- SUV39H1 (SUV39H1 histone lysine methyltransferase)
